Transcription factor: STAT5A (signal transducer and activator of transcription 5A)
Species: Homo sapiens
Database: ChEA3 tissue library, muscle
Content: genes co-expressed with the factor in samples of this tissue

Co-expressed genes (300):
STAT5B, TNFRSF1B, APOL3, PLIN4, TNS2, CFD, FBXO31, POU6F1, VWF, CAT, BHMT2, RNF130, SELENBP1, AQP7, CD74, EEPD1, SMARCA2, DPT, NFIX, ADCY4, SLC27A1, SEMA3G, SPARCL1, N4BP2L1, GPD1,
MMRN2, CBX7, ZBTB47, HLA-DRB1, TIMP4, ME3, EZH1, LILRB5, GIMAP5, STIM1, MKNK1, ACACB, LPL, ABTB1, TXNIP, NFIC, SLC48A1, ITPKB, MBP, GIMAP8, S100B, ELL, SCARF1, GIMAP4, TMEM273,
ACSL1, EPHX1, ITGAM, TBC1D17, IL16, CTSF, CDH23, SOX13, RXRA, ARNT, TOR1AIP1, TRIP10, H6PD, DIPK2B, TMT1A, NPR1, SHE, MOB3C, FP325317.1, RGMA, ACVRL1, RNASE1, STEAP4, SPTBN4, BCL2,
RAMP3, MTMR3, SLC9A8, DLL4, SORBS1, SLC43A1, PACSIN3, PNPLA2, KIF1C, FYCO1, KANK3, ACBD4, AKT2, FGD5, FAM131A, MOCS1, GID4, CALCOCO1, ALDH1L1, RNF123, USHBP1, MLXIP, HEXD, PECAM1, ACSS1,
CHRDL1, CD36, NRIP2, SELENOP, IPO13, HLF, ICAM2, SLCO2B1, DIP2C, HLA-DRA, OPTN, MYH14, ACKR1, ANXA11, PNPO, PLEKHM2, POLR3E, CSF1R, FZD4, RAPGEF3, PLEKHF1, TPSB2, PDE4A, KEAP1, CEBPB,
WDTC1, MAFB, THRA, FOLR2, D2HGDH, GIMAP6, TNFRSF14, UNKL, TOM1, VIT, FHL3, CDH5, SPI1, USP19, TOB2, SYNE3, BCL6, PLCD3, ALDH2, RIPOR3, ANKRD23, CD93, EML1, COQ8A, RETSAT,
AGPAT3, ZNF438, GGTA1P, DYRK1B, RP11-162P23.2, EEF2K, SCN4A, PHKG1, SLC25A42, PDE1B, GIMAP1, PNPLA7, URGCP, THRSP, TACC2, NFATC1, GMPR, HLA-DMA, CLEC14A, GHR, FHL1, MAF, RASA4CP, FLII, THRB,
PYGM, ARHGEF15, NLRC3, CYP27A1, MLXIPL, RAD23A, MAPT, TCEA3, HLA-E, TNNI2, TLE1, MAP3K14, CACNA1S, MAP3K3, IL10RA, ECHDC2, SEC14L1, HECTD3, NOTCH4, ADGRF5, MYOZ1, STAB1, MAOB, RORC, CEBPA,
CRAT, TMEM140, RYR1, LRRC25, AOC3, CLCN1, HSPA12B, TFEB, TCAP, ATP1A2, GTF2IRD2B, MTG2, CYTH4, SEMA4D, RASA4B, HLA-DPB1, MYF6, SLN, PTPRB, CAMK2B, KLF9, DCAF6, DGLUCY, VSIG10, MN1,
APBA3, NCF4, CALCOCO2, EXOC3, ZZEF1, C10orf71, FES, TPO, MKNK2, SCN1B, PER1, BTNL9, EBF1, SOX7, F8, DOC2B, DGKZ, MAST2, TNXB, RPUSD4, ROBO4, PDK2, PHYKPL, MEF2D, TNNT1,
PPARG, RASA4, KANSL3, SNX15, HLA-DMB, HLA-DPA1, LRIG1, KCNA7, VSIG4, ATP2A1, ANKRD35, ANKRD40, AR, PELI3, P2RY2, CAMTA2, LGALS12, MYLK2, DUSP26, LMCD1, ABCG1, TRAPPC12, RASA4DP, TBX15, RBP7,
TEF, PRMT7, KCNJ11, CAMK2G, PKD1P6, MYBPC2, ACHE, GIMAP7, PLIN5, FLCN, GLUL, SEMA6C, ADSS1, TRPM2, SYNE2, BIN1, SCARA5, CD40, NATD1, NEURL1, PEX5, CLTCL1, ARRDC2, CEP68, ZBTB7A
